# UCUCUCU

Organism: Homo sapiens
Source: miEAA, miRBase Seed family mature

microRNAs (1):
hsa-miR-6873-3p
